Set: GOBP_ESTABLISHMENT_OF_MITOCHONDRION_LOCALIZATION
Species: Homo sapiens
Database: MSigDB 2026.2.Hs, GO biological process
Description: establishment of mitochondrion localization
Exact source: GO:0051654

Members (36):
- HSBP1 (heat shock factor binding protein 1)
- SPAST (spastin)
- FEZ1 (fasciculation and elongation protein zeta 1)
- NEFL (neurofilament light chain)
- NEFH (neurofilament heavy chain)
- ARMC10 (armadillo repeat containing 10)
- KIF5A (kinesin family member 5A)
- HDAC6 (histone deacetylase 6)
- MAP1S (microtubule associated protein 1S)
- EPCIP (exosomal polycystin 1 interacting protein)
- KIF1B (kinesin family member 1B)
- TRAK2 (trafficking kinesin protein 2)
- LRPPRC (leucine rich pentatricopeptide repeat containing)
- TRAK1 (trafficking kinesin protein 1)
- UXT (ubiquitously expressed prefoldin like chaperone)
- WASF1 (WASP family member 1)
- KIFBP (kinesin family binding protein)
- MAPT (microtubule associated protein tau)
- HIF1A (hypoxia inducible factor 1 subunit alpha)
- ACTR10 (actin related protein 10)
- PKD1 (polycystin 1, transient receptor potential channel interacting)
- MGARP (mitochondria localized glutamic acid rich protein)
- ARMCX6 (armadillo repeat containing X-linked 6)
- ARMCX1 (armadillo repeat containing X-linked 1)
- KIF5B (kinesin family member 5B)
- MARK1 (microtubule affinity regulating kinase 1)
- KIF5C (kinesin family member 5C)
- OPA1 (OPA1 mitochondrial dynamin like GTPase)
- RHOT1 (ras homolog family member T1)
- RHOT2 (ras homolog family member T2)
- UBB (ubiquitin B)
- MYO19 (myosin XIX)
- ARMCX3 (armadillo repeat containing X-linked 3)
- SYBU (syntabulin)
- KIFC2 (kinesin family member C2)
- ARMCX2 (armadillo repeat containing X-linked 2)
